Organism: Mus musculus
Source: Rat Genome Database disease ontology annotations
Evidence codes: IAGP association of genotype and phenotype; ISO sequence orthology

Genes annotated directly (3):
- Ttn (titin): ISO from ClinVar PMID:25741868
- Msh6 (mutS homolog 6): ISO from ClinVar PMID:22493294
- Gba1 (glucosylceramidase beta 1): IAGP from MouseDO; ISO from ClinVar PMID:10079102 | susceptibility, ISO from OMIM

Disease: Gaucher's disease type I
A Gaucher's disease characterized by absence of primary central nervous system involvement that has material basis homozygous or compound heterozygous mutation in the GBA1 gene on chromosome 1q22.
Identifier: DOID:0110957
Synonyms: Gaucher's disease, type 1; Gaucher disease, noncerebral juvenile; Gaucher disease, non neuronopathic form; Gaucher disease type 1; Gaucher disease, type I; GD1
Parent terms: is a Gaucher's disease
